# low molecular weight proteinuria with hypercalciuric nephrocalcinosis

Organism: Danio rerio
Source: Alliance of Genome Resources disease annotations
Evidence codes: IEA electronic annotation

A Dent disease characterized by elevated levels of low molecular weight proteins in the urine, hypercalciuria, and nephrocalcinosis that has material basis in hemizygous or homozygous mutation in the CLCN5 gene on chromosome Xp11.22.

Associated genes (4):
- clcn5a (Cl-/H+ antiporter 5a): implicated via orthology, IEA based on CLCN5 (Hsa)
- clcn3 (Cl-/H+ antiporter 3): implicated via orthology, IEA based on ClC-c (Dme)
- clcn5b (Cl-/H+ antiporter 5b): implicated via orthology, IEA based on CLCN5 (Hsa)
- clcn4 (Cl-/H+ antiporter 4): implicated via orthology, IEA based on ClC-c (Dme)

Identifier: DOID:0111815
Synonyms: low molecular weight proteinuria with hypercalciuria and nephrocalcinosis
Parent terms: is a Dent disease; is a nephrocalcinosis; is a Hypercalciuria
